Transcription factor: SAFB (scaffold attachment factor B)
Species: Homo sapiens
Database: ChEA3 tissue library, prostate
Content: genes co-expressed with the factor in samples of this tissue

Co-expressed genes (300):
DAZAP1, ILF3, CEP131, CHERP, CTB-50L17.10, CHAF1A, HNRNPUL2-BSCL2, ZNF653, CCAR2, SMC1A, HNRNPM, SNAPC4, ANP32B, CNTROB, NDOR1, CLUH, SF3B2, CHTF18, DDX12P, PAF1, U2AF2, DHX38, PSMC3IP, TIMM44, LRRC45,
NOLC1, REXO4, EIF4G1, SRRT, INCENP, LMNB1, PTBP1, SSRP1, TACC3, KHSRP, MYBBP1A, UBE2M, RP11-22B23.1, TAF15, ENKD1, ZC3H18, NOP2, FUBP3, TICRR, YTHDF1, PPAN, SF3A2, MGME1, CSNK1G2, SCAF1,
SRP68, LSM14B, FOXM1, EVPL, HNRNPA1P16, ZNF282, RMDN3, DDX23, HNRNPL, TIMELESS, AATF, ANKRD13B, TAB1, UBE2O, GMEB2, PDAP1, ZNF777, LARP1, PES1, HIRIP3, QSOX2, RBM10, MRPL4, SRSF1, E2F1,
ALYREF, RP11-599J14.2, ZNF598, CPAP, KIF18B, NOP14, DRC4, CMTM1, ODAD4, MTA2, MDC1, CC2D1A, HNRNPD, STIP1, DNAJA3, TNPO2, XAB2, FEN1, CKAP5, NUP62, CCDC124, NELFCD, CTA-246H3.11, CTD-2318O12.1, BRME1,
LMTK3, DOT1L, HNRNPF, PDCD11, KIFC1, POLR3D, RBM17, REEP4, PRPF40B, DBN1, HNRNPA1, NUSAP1, FAM50A, PCNT, ATP5MF-PTCD1, ELAVL1, ESPL1, ZMYND19, MLLT1, SUPT16H, SIRT6, SF3A1, POLRMT, CDK5RAP2, RANGAP1,
EIF3B, MCM7, POLD1, CLASRP, SART3, PELP1, GTF2F1, FARSA, SACK1H, HTATSF1, SGTA, DDX11, CDC45, AOC2, DHFR, YJU2, CDCA5, DDX39A, TRAP1, PLK1, LONP1, ENTR1, TRIM28, PABIR2, SRSF2,
HASPIN, NCAPG2, DNMT1, EIF3A, UBAP2L, ZCCHC3, BUB1B, TUT1, EIF4H, FANCI, FXR2, ZNF367, MYBL2, JMJD6, PRKCSH, DIDO1, TEX14BP, RPA1, TEDC2, AC243687.1, CPNE7, ZNF384, NCAPD2, FAM120A, CCDC166,
DDX42, DDX41, CAMSAP1, SART1, RHOT2, BCL2L12, IKBKGP1, GATAD2A, KPNB1, BCCIP, ZNF787, MTA1, RP11-343C2.11, ZNF212, TSR1, TPX2, CDC37, MEN1, HJURP, APEX1, SENP3, MCM10, RNPS1, CCDC86, RAD23A,
TAOK2, DDX54, SH3GL1P3, SKA3, RP11-424C20.2, C21orf58, HCFC1, ARHGAP11A, CACTIN, PRRC2A, PQBP1, WIZ, AHSA1, PIH1D1, TELO2, MTHFD1, RNF126, EVI5L, SET, SNRNP200, TBC1D10B, MRPS34, SPAG5, NCAPH2, CPSF4,
PSMD3, ZNF887P, DDX21, CASC3, SLC29A2, FTSJ3, CDK2, CCT6A, AIFM1, FBF1, COASY, MED24, FIGNL1, HNRNPA2B1, DDX27, E2F8, ANP32A, GIT1, ALKBH2, ZNF202, PRR7, PARP2, TYMS, RRS1, TROAP,
SMC2, SH3GL1, TOP1MT, HNRNPAB, CFAP119, SMC4, IFIT1P1, UPF1, PRIM1, GTPBP4, MASTL, HNRNPK, LMNB2, TOPBP1, XPO7, TRIR, TCF19, CSTF2, DHX33, DUS3L, RAVER1, DNAAF5, MKS1, KDM5C, LIG1,
LRSAM1, POLE3, RP11-80H5.5, PNN, SAMD1, NSD2, PRMT5, TRAF2, UBE2S, MKI67, HIRA, NAP1L1, KIF4A, SEPHS1, AFG3L2, TAFAZZIN, YWHAG, ARHGAP19, PPM1G, UHRF1, WRNIP1, SPDL1, RP11-564D11.3, BUD13, INTS1
